# MP:0012089 decreased midbrain size

Organism: Mus musculus
Source: Enrichr library MGI Mammalian Phenotype 2017
Set type: genes associated with a phenotype

Genes (15):
Usp14, Rax, Ssbp3, Otx2, En1, Tubb2b, Cit, Lmnb1, Dkk1, Csnk2a1, Hgs, Hsd17b7, Dyrk1a, Cripto, Otx1
